# GRK4 (G protein-coupled receptor kinase 4)

Organism: Homo sapiens
Source: KEA3, PIPs library
Content: binding partners predicted by PIPs

Interacting proteins (6):
- CHRM2 (cholinergic receptor muscarinic 2)
- GRK5 (G protein-coupled receptor kinase 5)
- GIT2 (GIT ArfGAP 2)
- CHRM1 (cholinergic receptor muscarinic 1)
- LHCGR (luteinizing hormone/choriogonadotropin receptor)
- CHRM5 (cholinergic receptor muscarinic 5)
